Organism: Homo sapiens
Source: Enrichr library DepMap CRISPR GeneDependency CellLines 2023
Set type: genes whose CRISPR knockout reduces the fitness of a cancer cell line
Resource: https://depmap.org/

Genes (312):
MICB, CD276, P3H1, RERG, SAMD4B, ARL4D, OR10A4, ATF6B, WDR26, STAMBP, EFNA3, RAB15, UQCRB, EFR3A, ZFPM1, CRTC2, ZFX, LYRM2, EIF5B, SLFNL1, MARK2, ARHGAP27, PDS5A, NDUFB4, PPT2,
LARP6, ZZZ3, SMIM3, ADCK2, CASC3, NAA38, TEAD3, NR2C2AP, LRRC73, SLC4A1AP, DHRS4L2, AQP6, YEATS2, PYURF, GRK2, MEIOC, ZNRD2, COG4, CEP55, PDCD5, CIBAR2, ACHE, H3C11, YAP1, HAP1,
FAM50A, C1orf122, CLDN19, PKN2, DYRK1B, TACC3, STK3, APH1A, H2AC7, UBA5, GSTM3, MARCHF5, MYB, VOPP1, XAGE3, FAM185A, GGN, RAB7A, SGPP1, CNOT6L, PPP1R3E, LSM14A, OR1D5, KIAA1143, COX6C,
RRAGC, JMJD6, MRPS31, NFE2L3, TXNRD1, SNRPN, AGPAT2, CDH1, ARID1B, COG2, ZNF687, INHBE, LAMTOR4, ZNF417, TSEN34, CDC42SE1, KRABD5, SAP130, PIK3CA, CDC25A, NFAT5, ATP5MC1, COIL, LRP1B, DHX32,
IRS2, MRPL17, TPM4, ZNF486, F3, CHTF18, ANO2, SLC25A5, RAB10, UBE2H, IDUA, SPTSSA, SLF2, INS, GLI4, PRKACA, GATA3, EMC4, ALG10B, TMEM151A, SIRT7, OR4K1, ARHGAP11A, MEN1, CCDC43,
BIRC6, NUDT16L1, FAM229A, ODF1, NASP, TSC22D2, NOA1, CNOT9, RNF135, RRAGA, TMEM167A, ISYNA1, SIVA1, RAB6A, TOR2A, C19orf38, RHOBTB3, OST4, TADA2A, ALG12, DCAF10, H3C7, MT1X, RAB43, LAGE3,
LDOC1, PSRC1, CITED4, KRTAP10-9, TBX1, MT2A, CLK2, ZDHHC20, ATP5MG, E2F3, MOK, ASCC3, ZNF780B, SNAP29, ZNF747, LMO4, EGFR, GIGYF2, YBX2, SDHAF1, CDH24, CNNM3, RBM12, RHOA, HYI,
RGS9BP, CERS2, H3C4, KRTAP4-8, MAPK15, JUN, UBA6, MT1G, HLA-DOB, CS, TLCD1, CIAO2A, TENT5A, TRHDE, TIMMDC1, PDCL3, GPATCH1, HSD17B12, RBM34, EPOP, NDUFA6, CKS2, KRTAP4-3, IGF1R, UCN,
SETD5, L3MBTL1, MZT2A, RSAD1, C17orf75, NDE1, TWIST1, LTB4R, TNPO1, GOLGA6B, AKAP8L, TLN1, STX4, LANCL3, H2AC8, SMIM7, FKBP1A, C5orf15, SUZ12, ALX3, RPE65, ENKD1, ZNF414, ZNF579, SIGMAR1,
SLAIN2, MYH13, TOX4, KHDRBS1, ID4, H2AC25, JUNB, COX5B, TRIT1, BAP1, TMEM242, AURKAIP1, PRPF39, NFKBIE, ZNF491, ATF1, ATXN10, BNIP3, PDCD6IP, NWD1, FERMT2, FBLIM1, ARPC2, MT1F, SETDB1,
PSPC1, VCF2, ATP23, DUSP3, H1-2, OR7G2, LAMTOR1, COQ9, RCC1L, SHC3, CEP290, MKNK1, VPS36, MAF, RMND5A, CSH2, EIF3L, DNAJC30, NCKAP1, MCCD1, TRIM9, ZFP36L1, TGFBRAP1, IRS4, HOXA9,
PTK2, INO80E, ZFC3H1, TMEM178A, FOS, LRRC37B, CHIC2, CARM1, QRICH1, GPC1, KLF5, RHPN1, NAA30, C2orf68, PTMS, EPC1, IER3, H3C10, PFDN4, SLC39A10, PCNX3, XTBD1, RABL2A, EXOC2, PPARG,
CEPT1, PDZD4, SFTA2, PAK2, CTBP2, RHOC, MTRF1L, ZDHHC11, LIN9, STT3A, VTI1B, CCDC71L

Set: HT-1376
